Organism: Mus musculus (genes given as human orthologs)
Source: Harmonizome dataset IMPC Knockout Mouse Phenotypes
Set type: phenotype
Association: gene-phenotype associations from phenotyping studies of knockout mice
Measurement: association by various assays depending on phenotype

Genes (671):
NPFF, DUSP29, AP1G1, TXNDC5, PCDH10, LSM1, NAA25, ESRRA, LIAT1, NCOA1, AANAT, WDR6, CNNM2, APOBEC1, RAP2B, MSL3, SLC5A9, STRBP, VGF, EEF1B2, IQCH, ECPAS, WNK2, ATAD2B, GRIA1,
PATE4, SLC6A6, MAPK15, GPR153, LRRC41, PTPRK, CCSAP, GALNT12, IL36R, FOXE3, EIF4G2, SAXO1, ATP9A, NCOA5, FNDC4, MEIS1, CXXC4, NDRG4, RELCH, KCNH3, NOS1AP, ZPLD1, GPR135, PTCHD1, PPP1R9B,
SHROOM2, SF3B3, NR1D1, SOX14, DCAF10, STMN2, LNPK, SBF1, SHTN1, RGS8, CDC37L1, NPEPPS, PGBD5, SETD6, EFR3B, TPPP, UBE2J2, PLXNA4, SATB1, FGF9, UBE3A, DBN1, TRPM3, SEPTIN9, GPR22,
ATP1A3, KRI1, CLDN12, CFAP69, IGF2BP1, KLHDC10, CENPO, NAV1, FRMD5, HPS6, MIGA1, IDH3B, TAF2, ART1, RIMKLB, THSD7A, LPAR6, PCDH18, EWSR1, ZNF536, PIP4K2C, DUSP15, TRIP13, NCALD, ARV1,
CXCL3, MARCO, TGFBR3, OGFOD3, ADGRV1, DLGAP1, ACTR8, EFNA5, HDGFL3, SLC5A5, ITSN2, KIF26B, MEIS3P2, ITGB1, SCAND1, KIF2A, CYP4V2, FBXO41, HMG20A, RNF148, BOLA1, SNX18, FZD2, ATP6V0B, RNF10,
GRXCR1, PHIP, KIFC1, RNF214, OTOGL, CDK2AP2, ATP2B3, TCHH, NAV2, OTUD6A, CNOT3, SLC25A18, SERPINB2, GRM6, TRIM46, ABI2, KCNJ6, RBM4B, LEMD3, RFXAP, CCL26, HCAR1, WASHC4, ORC6, PSMC6,
CLASP1, KCNG2, CCND2, HOGA1, FDXACB1, PLEKHA3, NRXN2, ABCA2, SHISA7, NOBOX, TMEM33, MXRA8, RALGAPA1, THRA, PPFIA3, CNOT10, KCND3, TECPR2, GPD1L, SFTPC, CACNA2D4, TDRD3, HIP1, AACS, TPTE2,
PPP4R2, ZNF512B, APCDD1, CSNK1G1, AJAP1, CDC37, ARIH1, CD276, CLPTM1L, WDR36, KCNB1, SAFB2, LRRC3, GNAO1, ZZEF1, SMARCA2, SNX25, EGFL8, TSPAN7, AFG1L, KRT80, EIF1B, RELL1, CTDSP1, BACH2,
NIN, CORO1A, DGKE, SPECC1L, ALDH1A3, PABPC5, AKTIP, CLDN11, CCDC120, RAP1GAP2, PCDH9, LDAF1, TBC1D30, TFPI2, MEX3B, UBAP2, NLGN3, DGKB, ARID4B, SMARCAD1, EHMT2, RBCK1, EID2, PROM2, CBARP,
ZNF334, SRSF5, FOLH1B, CREB3, MACROD2, EPHA3, KIAA0753, IWS1, RAB11FIP4, PAX6, NAB2, GNB2, SMG9, RASGRF1, KCNE1, IGSF9B, GPR61, SLC2A13, DDB1, EPS15L1, CDK17, STX6, CNR1, KIF1B, ANKRD50,
MMP16, TP53BP2, BZW2, FLNC, COPS7A, TMEM60, PCIF1, ADCK2, LMO1, KCNQ3, SEC61B, RAB5B, ABHD11, GPA33, KIAA0319L, ZNF23, UBL7, ARHGEF16, ANO8, ZDHHC3, SYNCRIP, C2CD3, CCDC124, CABP4, AKR1D1,
ALG8, FSCN1, GRM7, SPRR1A, CCDC28A, UCHL1, RAB31, TAT, RNF112, PLLP, ANO2, ATP6V1G2, NRROS, SLC4A10, TRIM3, LPCAT1, CKAP2L, CDH11, PANK4, UNC5CL, MLLT3, BBC3, ADCK5, AMIGO1, SLC25A44,
STRN3, ZBTB5, BMP4, PPP1R26, C16orf89, UBE2C, SKA2, ROMO1, KCNJ3, TMEM132B, TXNDC11, STK35, CAMK2B, ST7, ATP1B3, HSPB9, SLC35B4, RAB3GAP2, MRPL36, GRAMD2B, PRRC2C, WDR41, ZHX3, SHISA9, AATF,
TCEA2, CYSTM1, SETD3, ERAP1, SPAG4, TSPYL2, ZFAND3, NEUROD2, NEGR1, ENSA, MEP1B, ADAD2, TRDMT1, ABHD8, DAPK3, FBXO11, ING2, MMRN2, ADRA2A, MYO3A, PRIM1, HPS5, TUBAL3, DPF1, GNB4,
ACKR5, RNF20, ZBTB43, ACTRT3, CDIP1, KLF7, TMOD2, ADAM20, SLC22A3, PLCB1, DNASE1L2, ZNF142, HSD17B11, ZC3H7A, MRPS22, CAPN10, ELMOD3, KIF3C, PWWP3A, FRRS1L, ZWINT, SIGMAR1, SMURF1, CDH13, CXCL6,
AAK1, ANTKMT, GSG1L, FNDC9, PDE6B, KCNB2, PHF14, IL9R, NEIL2, PTPRU, DNAH2, B4GAT1, CSTB, MYO6, TAS2R14, REV3L, GRIK1, NAA16, VKORC1L1, TMEM129, CCHCR1, OLIG1, UBE2A, DNAJC28, NPTN,
KCNC1, STX16, VTI1A, BEX4, AP4E1, PLA2G2D, ZNF641, LIPE, EFNA2, GLYCAM1, NOL4, FTSJ1, MYNN, EIF2S2, ARAP3, KLHL9, PCSK5, CLEC3A, HOOK3, BCLAF1, WBP1L, FBXW7, PDE1A, CNOT12, KBTBD7,
CRACD, IGSF11, BZW1, UBE2N, RXYLT1, STEAP3, RSPH9, STXBP1, RAC1, PDE4C, SYT4, RRS1, PCGF3, NDUFV1, GPR137, SEC14L1, FOXP1, MAST3, MME, BLOC1S6, DDR1, ZBTB16, TUBB2A, SPIN1, DISC1,
CES5A, ELAVL4, WSCD2, PLD4, IER5L, HTR1B, JAKMIP2, PDXP, MYLIP, TUBA8, VSIG4, INSYN2B, AP3S2, SLC38A8, CD36, DPYD, METTL5, SLC44A1, KCNMB4, PARD3B, SHISA4, WDR45, KIF13A, ACADSB, SALL3,
ADGRB2, CNIH4, SPRY4, AREL1, CHN1, ZDHHC23, SLAIN2, KCNF1, CYB5D1, NRSN1, LAMTOR4, TOMM40, SLC38A12, CHRDL1, SHANK2, ARL6IP1, ACE, ZNF281, DUSP18, TOPORS, MICAL3, PTMS, RAB6B, C7, TMEM203,
PIP4P1, PITPNC1, ADCY1, VAV2, PAOX, CRYZL1, ANGPTL1, ACTL6B, KCTD9, RIGI, SYN3, BBS4, ZFHX2, NWD2, PXDN, PRDM14, JPT1, SAMD11, ATP1B1, ELFN2, ARHGEF33, CHRM4, FYCO1, RER1, GPR173,
TANC2, KHDRBS3, SLBP, GALNTL6, FMO3, AP2A1, PPP2R2B, KCTD16, LRRTM2, ANKRD45, MTPAP, ALDOC, VLDLR, TAOK3, ADPRM, HPSE2, LGI4, GHRHR, SBSPON, TIMM22, SGSM3, SERTAD4BP, PAX5, GTPBP2, TM2D2,
TMEM240, PTPRS, MILR1, DYNC1LI2, SIPA1L1, INHBB, SLC26A10P, CACNA1B, HSPB8, TTLL10, SSBP2, ZNF407, HMBS, PRDM8, ASPA, GABRA2, SCG5, HMCN1, FAM120A, DTX3L, TSPYL4, ILK, SLC6A3, CHD3, PLB1,
KCNC3, ZNF22, ZFP42, NUP153, PCGF1, CBX4, SGIP1, GAL3ST1, PHF11, RTP4, CHTF18, DNAAF4, POLR2L, GNB1, TRIB2, LOXL4, ELFN1, ZNF512, B3GALT2, TAFA1, NEXMIF, SCAMP5, COL18A1, UPF3B, NSG2,
EPG5, STIM2, PTP4A3, PCYOX1L, MRPL22, TMEM63B, GARRE1, SERPINA3, ZNF804A, LCORL, PABIR2, CACNA1F, ELMOD1, DEMA1, DMWD, KDM3A, DNAJA1, PDE1B, PNCK, EPB41L1, PEPD, RBM10, HDDC2, KYAT1, EXOC6,
PRPF6, HIRIP3, FOXO1, MAP7D1, ZNF629, MYCT1, CPE, PIGN, H1-10, DSC2, ZBTB4, OGN, LRRTM1, CPA3, STEAP2, PLBD2, APH1A, PDZD8, AK4, YEATS2, MARCHF6, BTG2, NCOA2, ACSF2, CACNA1A,
EGFEM1P, MISO1, PJVK, SGCG, SNX22, PSMG1, TMEM151B, GPX7, TUBGCP4, CLK2, DNAJB5, LRIT3, JUN, JAK3, GMPPA, SNRNP27, TENT4A, WSB2, PITX3, ZNF780B, COMT

Gene set: hyperactivity
